Set: BL2193 (USP4)
Species: Homo sapiens
Database: Harmonizome dataset NURSA Protein Complexes
Set type: protein complex
Association: protein-protein complex associations by identification of protein in complex recovered using IP-MS
Measurement: protein complex by immuno-precipitation followed by mass spectrometry

Genes (117):
- ACOXL (acyl-CoA oxidase like)
- ACTB (actin beta)
- ACTC1 (actin alpha cardiac muscle 1)
- ACTL6A (actin like 6A)
- AHSA1 (activator of HSP90 ATPase activity 1)
- ANLN (anillin, actin binding protein)
- ARHGEF2 (Rho/Rac guanine nucleotide exchange factor 2)
- ASMTL (acetylserotonin O-methyltransferase like)
- C4B (complement C4B (Chido/Rodgers blood group))
- CCAR2 (cell cycle and apoptosis regulator 2)
- CDC42EP4 (CDC42 effector protein 4)
- CDC5L (cell division cycle 5 like)
- CKAP5 (cytoskeleton associated protein 5)
- CNOT1 (CCR4-NOT transcription complex subunit 1)
- CSE1L (chromosome segregation 1 like)
- DCD (dermcidin)
- DDB1 (damage specific DNA binding protein 1)
- DDX17 (DEAD-box helicase 17)
- DDX3X (DEAD-box helicase 3 X-linked)
- DDX3Y (DEAD-box helicase 3 Y-linked)
- DDX46 (DEAD-box helicase 46)
- DDX5 (DEAD-box helicase 5)
- DHX9 (DExH-box helicase 9)
- DNM2 (dynamin 2)
- DSP (desmoplakin)
- EEF1A1 (eukaryotic translation elongation factor 1 alpha 1)
- EEF1A2 (eukaryotic translation elongation factor 1 alpha 2)
- EFTUD2 (elongation factor Tu GTP binding domain containing 2)
- EIF4A1 (eukaryotic translation initiation factor 4A1)
- EIF4A2 (eukaryotic translation initiation factor 4A2)
- EIF4A3 (eukaryotic translation initiation factor 4A3)
- EMSY (EMSY transcriptional repressor, BRCA2 interacting)
- FUBP3 (far upstream element binding protein 3)
- GCN1 (GCN1 activator of EIF2AK4)
- GTF2I (general transcription factor IIi)
- GTSE1 (G2 and S-phase expressed 1)
- HCFC1 (host cell factor C1)
- HELLS (helicase, lymphoid specific)
- HNRNPA2B1 (heterogeneous nuclear ribonucleoprotein A2/B1)
- HNRNPK (heterogeneous nuclear ribonucleoprotein K)
- HNRNPU (heterogeneous nuclear ribonucleoprotein U)
- HSP90AA1 (heat shock protein 90 alpha family class A member 1)
- HSP90B1 (heat shock protein 90 beta family member 1)
- HSPA1B (heat shock protein family A (Hsp70) member 1B)
- HSPA1L (heat shock protein family A (Hsp70) member 1 like)
- HSPA5 (heat shock protein family A (Hsp70) member 5)
- HSPA6 (heat shock protein family A (Hsp70) member 6)
- HSPA8 (heat shock protein family A (Hsp70) member 8)
- HSPA9 (heat shock protein family A (Hsp70) member 9)
- KDM1A (lysine demethylase 1A)
- KIF23 (kinesin family member 23)
- KIF4A (kinesin family member 4A)
- KIF4B (kinesin family member 4B)
- LARS1 (leucyl-tRNA synthetase 1)
- LMNA (lamin A/C)
- MAD1L1 (mitotic arrest deficient 1 like 1)
- MAP7 (microtubule associated protein 7)
- MATR3 (matrin 3)
- MID1IP1 (MID1 interacting protein 1)
- MYH9 (myosin heavy chain 9)
- NDRG1 (N-myc downstream regulated 1)
- NES (nestin)
- NOP56 (NOP56 ribonucleoprotein)
- NUCLEOLIN (nucleolin multifunctional protein)
- NUMA1 (nuclear mitotic apparatus protein 1)
- NUP153 (nucleoporin 153)
- OGFR (opioid growth factor receptor)
- PARP1 (poly(ADP-ribose) polymerase 1)
- PBRM1 (polybromo 1)
- PCBP1 (poly(rC) binding protein 1)
- PCBP2 (poly(rC) binding protein 2)
- PM20D2 (peptidase M20 domain containing 2)
- POLDIP3 (DNA polymerase delta interacting protein 3)
- PTBP1 (polypyrimidine tract binding protein 1)
- RACGAP1 (Rac GTPase activating protein 1)
- RAVER1 (ribonucleoprotein, PTB binding 1)
- RBM15 (RNA binding motif protein 15)
- RBM23 (RNA binding motif protein 23)
- RBM39 (RNA binding motif protein 39)
- RFC2 (replication factor C subunit 2)
- RFC4 (replication factor C subunit 4)
- RFX5 (regulatory factor X5)
- RIF1 (replication timing regulatory factor 1)
- RPL13 (ribosomal protein L13)
- RPRD2 (regulation of nuclear pre-mRNA domain containing 2)
- RPS27A (ribosomal protein S27a)
- RPS4Y1 (ribosomal protein S4 Y-linked 1)
- RPS8 (ribosomal protein S8)
- RRM2 (ribonucleotide reductase regulatory subunit M2)
- RUVBL1 (RuvB like AAA ATPase 1)
- SCAF4 (SR-related CTD associated factor 4)
- SCAF8 (SR-related CTD associated factor 8)
- SEPTIN2 (septin 2)
- SEPTIN7 (septin 7)
- SEPTIN9 (septin 9)
- SF3A1 (splicing factor 3a subunit 1)
- SF3B3 (splicing factor 3b subunit 3)
- SFPQ (splicing factor proline and glutamine rich)
- SMARCA4 (SWI/SNF related BAF chromatin remodeling complex subunit ATPase 4)
- SMARCC2 (SWI/SNF related BAF chromatin remodeling complex subunit C2)
- SNRNP200 (small nuclear ribonucleoprotein U5 subunit 200)
- TARDBP (TAR DNA binding protein)
- TBC1D4 (TBC1 domain family member 4)
- TCOF1 (treacle ribosome biogenesis factor 1)
- TOP2A (DNA topoisomerase II alpha)
- TOP2B (DNA topoisomerase II beta)
- TRIM28 (tripartite motif containing 28)
- TRIP13 (thyroid hormone receptor interactor 13)
- TUBA1B (tubulin alpha 1b)
- TUBA3E (tubulin alpha 3e)
- TUBB (tubulin beta class I)
- TUBB4B (tubulin beta 4B class IVb)
- U2AF1 (U2 small nuclear RNA auxiliary factor 1)
- USP4 (ubiquitin specific peptidase 4)
- VIM (vimentin)
- WDR5 (WD repeat domain 5)
- ZNF185 (zinc finger protein 185 with LIM domain)
